# GO0035051 cardiac cell differentiation

Organism: Homo sapiens
Source: miEAA, miRWalk GO mature

microRNAs (9):
hsa-miR-335-5p hsa-miR-21-5p hsa-miR-26b-5p hsa-miR-148b-3p hsa-miR-192-5p hsa-miR-499a-5p hsa-miR-215-5p hsa-miR-590-3p hsa-miR-1-3p
